leukotriene-A4 hydrolase activity
Drosophila melanogaster, Gene Ontology annotations

Catalysis of the reaction: H2O + leukotriene A(4) = leukotriene B(4).

Identifier: GO:0004463
Parent terms: is a ether hydrolase activity
Aspect: molecular function
Evidence codes: IEA electronic annotation; ISS sequence or structural similarity

Genes annotated directly (1):
- CG10602 (uncharacterized protein): enables, IEA; ISS
